# erk-dependent

Organism: Homo sapiens
Source: Harmonizome dataset Phosphosite Textmining Biological Term Annotations
Set type: biological term
Association: protein-biological term associations by occurrence of biological term in abstracts of publications describing phosphosite on protein
Measurement: association by text-mining

Genes (66):
- SCNN1B (sodium channel epithelial 1 subunit beta)
- GJA1 (gap junction protein alpha 1)
- PPP2R5B (protein phosphatase 2 regulatory subunit B'beta)
- RAF1 (Raf-1 proto-oncogene, serine/threonine kinase)
- ARHGEF2 (Rho/Rac guanine nucleotide exchange factor 2)
- BRAF (B-Raf proto-oncogene, serine/threonine kinase)
- AKT1 (AKT serine/threonine kinase 1)
- SORBS3 (sorbin and SH3 domain containing 3)
- TSC2 (TSC complex subunit 2)
- ATP1A1 (ATPase Na+/K+ transporting subunit alpha 1)
- PRKCA (protein kinase C alpha)
- HMGN1 (high mobility group nucleosome binding domain 1)
- SMAD2 (SMAD family member 2)
- CREB1 (cAMP responsive element binding protein 1)
- GSK3A (glycogen synthase kinase 3 alpha)
- STAT3 (signal transducer and activator of transcription 3)
- PAPOLA (poly(A) polymerase alpha)
- GAB2 (GRB2 associated binding protein 2)
- CACNA1B (calcium voltage-gated channel subunit alpha1 B)
- MTOR (mechanistic target of rapamycin kinase)
- ZC3HC1 (zinc finger C3HC-type containing 1)
- MKNK1 (MAPK interacting serine/threonine kinase 1)
- GSK3B (glycogen synthase kinase 3 beta)
- RUNX2 (RUNX family transcription factor 2)
- H3-3B (H3.3 histone B)
- STAT1 (signal transducer and activator of transcription 1)
- LEPR (leptin receptor)
- KCND2 (potassium voltage-gated channel subfamily D member 2)
- RPS6KA1 (ribosomal protein S6 kinase A1)
- RELA (RELA proto-oncogene, NF-kB subunit)
- FOS (Fos proto-oncogene, AP-1 transcription factor subunit)
- EZR (ezrin)
- PXN (paxillin)
- NTRK2 (neurotrophic receptor tyrosine kinase 2)
- PTK2 (protein tyrosine kinase 2)
- ETV6 (ETS variant transcription factor 6)
- CALD1 (caldesmon 1)
- JUN (Jun proto-oncogene, AP-1 transcription factor subunit)
- PAK1 (p21 (RAC1) activated kinase 1)
- EIF4EBP1 (eukaryotic translation initiation factor 4E binding protein 1)
- MAPK8 (mitogen-activated protein kinase 8)
- CDK5 (cyclin dependent kinase 5)
- ARRB1 (arrestin beta 1)
- EGFR (epidermal growth factor receptor)
- SREBF1 (sterol regulatory element binding transcription factor 1)
- ARHGAP31 (Rho GTPase activating protein 31)
- SREBF2 (sterol regulatory element binding transcription factor 2)
- MAPK1 (mitogen-activated protein kinase 1)
- EIF4E (eukaryotic translation initiation factor 4E)
- GATA4 (GATA binding protein 4)
- NR0B2 (nuclear receptor subfamily 0 group B member 2)
- ELK1 (ETS transcription factor ELK1)
- CACNB1 (calcium voltage-gated channel auxiliary subunit beta 1)
- ERF (ETS2 repressor factor)
- IRS1 (insulin receptor substrate 1)
- SLC9A1 (solute carrier family 9 member A1)
- MAPK3 (mitogen-activated protein kinase 3)
- KSR2 (kinase suppressor of ras 2)
- SP3 (Sp3 transcription factor)
- RPS6KB1 (ribosomal protein S6 kinase B1)
- RUNX1 (RUNX family transcription factor 1)
- FOXO3 (forkhead box O3)
- MKNK2 (MAPK interacting serine/threonine kinase 2)
- BAD (BCL2 associated agonist of cell death)
- RPS6KA3 (ribosomal protein S6 kinase A3)
- MYC (MYC proto-oncogene, bHLH transcription factor)
